# Setd1a (SET domain containing 1A) (part 2 of 4)

Organism: Mus musculus
Source: TFLink, small- and large-scale evidence

Targets, continued:
Edrf1, Eea1, Eed, Eef1a1, Eef1akmt1, Eef1akmt2, Eef1akmt3, Eef1akmt4, Eef1b2, Eef1d, Eef1g, Eef2, Eef2k, Eef2kmt, Eefsec, Eeig1, Eeig2, Eepd1, Efcab11, Efcab12, Efcab14, Efcab3, Efcab7, Efcab9, Efcc1,
Efemp2, Efhb, Efhc1, Efhd1, Efhd2, Efl1, Efna1, Efna2, Efna3, Efna4, Efnb1, Efnb2, Efnb3, Efr3a, Efr3b, Efs, Eftud2, Egf, Egfl7, Egln1, Egln2, Egln3, Egr1, Egr2, Egr3,
Egr4, Ehbp1, Ehbp1l1, Ehd1, Ehd2, Ehd3, Ehd4, Ehmt1, Ehmt2, Ei24, Eid1, Eid2, Eid2b, Eif1, Eif1a, Eif1ad, Eif1ax, Eif1b, Eif2a, Eif2ak1, Eif2ak2, Eif2ak3, Eif2ak4, Eif2b1, Eif2b2,
Eif2b3, Eif2b4, Eif2d, Eif2s1, Eif2s2, Eif2s3x, Eif3a, Eif3b, Eif3c, Eif3d, Eif3f, Eif3g, Eif3h, Eif3i, Eif3j1, Eif3j2, Eif3k, Eif3l, Eif3m, Eif4a1, Eif4a2, Eif4a3, Eif4b, Eif4e, Eif4e2,
Eif4e3, Eif4ebp1, Eif4ebp2, Eif4enif1, Eif4g1, Eif4g2, Eif4g3, Eif4h, Eif5, Eif5a, Eif5a2, Eif5b, Eif6, Eipr1, Elac1, Elac2, Elapor1, Elapor2, Elavl1, Elavl2, Elavl4, Elf1, Elf2, Elf3, Elf4,
Elf5, Elfn1, Elk1, Elk3, Elk4, Ell, Ell2, Ell3, Elmo1, Elmo2, Elmod1, Elmod2, Elmod3, Eloa, Elob, Eloc, Elof1, Elovl1, Elovl2, Elovl4, Elovl5, Elovl6, Elovl7, Elp1, Elp2,
Elp3, Elp4, Elp5, Elp6, Emb, Emc1, Emc10, Emc2, Emc3, Emc4, Emc6, Emc7, Emc8, Emc9, Emd, Eme1, Eme2, Emg1, Emid1, Eml1, Eml2, Eml3, Eml4, Eml6, Emp2,
Emsy, En1, En2, Enah, Enc1, Endod1, Endov, Eng, Engase, Enkd1, Enkur, Eno1, Eno2, Eno4, Enoph1, Enox1, Enox2, Enpp4, Enpp5, Ensa, Entpd1, Entpd2, Entpd5, Entpd6, Entpd7,
Entr1, Entrep2, Entrep3, Eny2, Eogt, Eomes, Ep300, Ep400, Epas1, Epb41, Epb41l1, Epb41l2, Epb41l3, Epb41l4a, Epb41l4b, Epb41l5, Epc1, Epc2, Epdr1, Epg5, Epha1, Epha10, Epha2, Epha4, Epha6,
Epha7, Ephb1, Ephb2, Ephb3, Ephb4, Ephb6, Ephx1, Ephx2, Ephx3, Epm2a, Epm2aip1, Epn1, Epn2, Epo, Epop, Eprs1, Eps15, Eps15l1, Eps8, Eps8l2, Eral1, Erap1, Erbb2, Erbb3, Erbin,
Erc1, Erc2, Ercc1, Ercc2, Ercc3, Ercc4, Ercc6l, Ercc6l2, Ercc8, Erfe, Erg28, Ergic1, Ergic2, Ergic3, Erh, Eri1, Eri2, Eri3, Erich1, Erich2, Erlec1, Erlin1, Erlin2, Erln, Ermp1,
Ern1, Ero1a, Ero1b, Erp29, Erp44, Errfi1, Esam, Esco1, Esco2, Esd, Esf1, Espl1, Espn, Esr2, Esrp1, Esrp2, Esrra, Esrrb, Esrrg, Ess2, Esyt1, Esyt2, Esyt3, Etaa1, Etf1,
Etfa, Etfb, Etfbkmt, Etfdh, Etfrf1, Ethe1, Etl4, Etnk1, Etnk2, Ets1, Ets2, Etv1, Etv3, Etv4, Etv5, Etv6, Eva1a, Eva1b, Eva1c, Evc, Evc2, Evi5, Evi5l, Evl, Evpl,
Ewsr1, Exd1, Exd2, Exo1, Exo5, Exoc1, Exoc2, Exoc3, Exoc4, Exoc5, Exoc6, Exoc6b, Exoc7, Exoc8, Exog, Exosc1, Exosc10, Exosc2, Exosc3, Exosc4, Exosc5, Exosc7, Exosc8, Exosc9, Exph5,
Ext1, Ext2, Extl1, Extl2, Extl3, Eya1, Eya3, Ezh1, Ezh2, Ezr, F11r, F2, F2r, F2rl1, F3, F5, F8, Fa2h, Faah, Faap100, Faap20, Faap24, Fabp12, Fabp3, Fabp5,
Fadd, Fads1, Fads2, Fads6, Faf1, Faf2, Fah, Fahd1, Fahd2a, Faim, Fam107b, Fam110a, Fam110b, Fam110c, Fam111a, Fam114a1, Fam114a2, Fam117a, Fam117b, Fam120a, Fam120b, Fam120c, Fam124a, Fam131a, Fam131b,
Fam131c, Fam133b, Fam135a, Fam13a, Fam13b, Fam13c, Fam149b, Fam151b, Fam161a, Fam161b, Fam162a, Fam163b, Fam167a, Fam167b, Fam168a, Fam168b, Fam169a, Fam171a1, Fam171a2, Fam171b, Fam174a, Fam174b, Fam174c, Fam178b, Fam181b,
Fam184a, Fam185a, Fam187b, Fam193a, Fam193b, Fam199x, Fam204a, Fam20b, Fam20c, Fam216a, Fam217b, Fam219a, Fam219b, Fam220a, Fam221a, Fam221b, Fam222a, Fam222b, Fam227a, Fam227b, Fam228b, Fam229a, Fam229b, Fam234a, Fam234b,
Fam241a, Fam241b, Fam32a, Fam3a, Fam3c, Fam43a, Fam43b, Fam47e, Fam50a, Fam53a, Fam53b, Fam53c, Fam72a, Fam76a, Fam76b, Fam78a, Fam78b, Fam81a, Fam89a, Fam89b, Fam8a1, Fam90a1b, Fam91a1, Fam98a, Fam98c,
Fan1, Fanca, Fancb, Fancc, Fancd2, Fancd2os, Fance, Fancf, Fancg, Fanci, Fancl, Fancm, Fank1, Far1, Farp1, Farp2, Fars2, Farsa, Farsb, Fasn, Fastk, Fastkd1, Fastkd2, Fastkd3, Fastkd5,
Fau, Faxc, Fbf1, Fbh1, Fbl, Fblim1, Fbln1, Fbln2, Fbln5, Fbp2, Fbrsl1, Fbxl12, Fbxl13, Fbxl14, Fbxl15, Fbxl16, Fbxl17, Fbxl18, Fbxl19, Fbxl2, Fbxl20, Fbxl21, Fbxl3, Fbxl4, Fbxl5,
Fbxl6, Fbxl8, Fbxl9, Fbxo10, Fbxo11, Fbxo15, Fbxo16, Fbxo17, Fbxo2, Fbxo21, Fbxo22, Fbxo24, Fbxo25, Fbxo27, Fbxo28, Fbxo3, Fbxo30, Fbxo31, Fbxo32, Fbxo33, Fbxo34, Fbxo36, Fbxo38, Fbxo39, Fbxo41,
Fbxo42, Fbxo43, Fbxo44, Fbxo45, Fbxo46, Fbxo47, Fbxo48, Fbxo5, Fbxo6, Fbxo7, Fbxo8, Fbxo9, Fbxw10, Fbxw11, Fbxw17, Fbxw2, Fbxw4, Fbxw5, Fbxw7, Fbxw8, Fbxw9, Fcf1, Fcgbp, Fcgrt, Fcho1,
Fcho2, Fchsd1, Fchsd2, Fcmr, Fcor, Fcsk, Fdft1, Fdps, Fdx1, Fdx2, Fdxacb1, Fdxr, Fech, Fem1a, Fem1b, Fem1c, Fen1, Fer, Fer1l4, Fermt2, Ferry3, Fetub, Fev, Fez1, Ffar2,
Fgd1, Fgd2, Fgd4, Fgd5, Fgd6, Fgf1, Fgf10, Fgf15, Fgf18, Fgf20, Fgf21, Fgf22, Fgf23, Fgf3, Fgf4, Fgf9, Fgfr1, Fgfr1op2, Fgfr2, Fgfr3, Fgfr4, Fgfrl1, Fgg, Fggy, Fgl2,
Fgr, Fh1, Fhad1, Fhdc1, Fhip1b, Fhip2a, Fhip2b, Fhit, Fhl1, Fhl3, Fhl4, Fhod1, Fhod3, Fibp, Ficd, Fig4, Fign, Fignl1, Filip1l, Fimp1, Fip1l1, Fis1, Fitm2, Fiz1, Fjx1,
Fkbp10, Fkbp11, Fkbp14, Fkbp15, Fkbp1a, Fkbp1b, Fkbp2, Fkbp3, Fkbp4, Fkbp5, Fkbp6, Fkbp7, Fkbp8, Fkbp9, Fkbpl, Fkrp, Fktn, Flad1, Flcn, Flii, Flna, Flnb, Flnc, Flot1, Flot2,
Flrt2, Flrt3, Flt1, Flt3, Flt3l, Flvcr1, Flvcr2, Flywch1, Flywch2, Fmc1, Fmn1, Fmn2, Fmnl1, Fmnl2, Fmnl3, Fmod, Fmr1, Fmr1nb, Fn1, Fn3k, Fnbp1, Fnbp1l, Fnbp4, Fndc1, Fndc10,
Fndc11, Fndc3a, Fndc3b, Fndc4, Fnip1, Fnip2, Fnta, Fntb, Focad, Folr1, Fos, Fosb, Fosl1, Fosl2, Foxa2, Foxa3, Foxc1, Foxd2, Foxf1, Foxh1, Foxi3, Foxj1, Foxj2, Foxj3, Foxk1,
Foxk2, Foxl2, Foxl3, Foxm1, Foxn2, Foxn3, Foxn4, Foxo1, Foxo3, Foxo4, Foxo6, Foxp1, Foxp2, Foxp4, Foxq1, Foxr1, Foxred1, Foxred2, Foxs1, Fpgs, Fpgt, Fra10ac1, Frat1, Frat2, Frem2,
Frg1, Frg2f1, Frmd4a, Frmd4b, Frmd5, Frmd6, Frmd8, Frrs1l, Frs2, Frs3, Fry, Fryl, Frzb, Fsbp, Fscn1, Fsd1, Fsd1l, Fsip1, Fst, Fstl3, Fstl5, Fth1, Ftl1, Fto, Ftsj1,
Ftsj3, Fubp1, Fubp3, Fuca1, Fuca2, Fundc1, Fundc2, Fuom, Furin, Fus, Fut1, Fut10, Fut2b, Fut4, Fut8, Fut9, Fuz, Fv1, Fxr1, Fxr2, Fxyd4, Fxyd6, Fyco1, Fyn, Fyttd1,
Fzd1, Fzd10, Fzd2, Fzd3, Fzd4, Fzd5, Fzd6, Fzd7, Fzd8, Fzd9, Fzr1, G2e3, G3bp1, G3bp2, G430095P16Rik, G6pc3, G6pdx, Gaa, Gab1, Gab2, Gab3, Gabarap, Gabarapl1, Gabarapl2, Gabbr1,
Gabpa, Gabpb1, Gabpb2, Gabra5, Gabrb2, Gabrb3, Gabre, Gabrq, Gad1, Gad2, Gadd45a, Gadd45b, Gadd45g, Gak, Gal3st1, Gal3st3, Gale, Galk1, Galk2, Galm, Galns, Galnt1, Galnt10, Galnt11, Galnt12,
Galnt18, Galnt2, Galnt4, Galnt6, Galnt7, Galnt9, Galr2, Galr3, Galt, Gamt, Gan, Ganab, Ganc, Gap43, Gapdh, Gar1, Garem1, Garem2, Garin1a, Garin5a, Garnl3, Garre1, Gars1, Gart, Gas1,
Gas2, Gas2l1, Gas2l3, Gas6, Gas7, Gata2, Gata3un, Gata4, Gata5, Gata6, Gatad1, Gatad2a, Gatad2b, Gatb, Gatc, Gatd1, Gatd3a, Gatm, Gba1, Gba2, Gbe1, Gbf1, Gbp4, Gbp7, Gbx1,
Gbx2, Gca, Gcat, Gcc1, Gcc2, Gcdh, Gcfc2, Gcgr, Gch1, Gchfr, Gck, Gclc, Gclm, Gcm1, Gcn1, Gcnt2, Gcnt4, Gcsh, Gda, Gdap2, Gde1, Gdf1, Gdf15, Gdf5, Gdf6,
Gdf7, Gdf9, Gdi1, Gdi2, Gdpd1, Gdpd2, Gdpd4, Gdpd5, Gdpgp1, Gem, Gemin2, Gemin4, Gemin6, Gemin7, Gemin8, Gen1, Get1, Get3, Get4, Gfap, Gfer, Gfi1b, Gfm1, Gfm2, Gfod1,
Gfod2, Gfpt1, Gfpt2, Gfra4, Gfus, Gga2, Gga3, Ggact, Ggct, Ggcx, Ggh, Ggn, Ggnbp1, Ggnbp2, Ggps1, Ggt1, Ggt6, Ggt7, Ggta1, Ghdc, Ghitm, Ghsr, Gid4, Gid8, Gigyf2,
Gimap8, Gimap9, Gin1, Ginm1, Gins1, Gins2, Gins3, Gins4, Gipc1, Gipc2, Gipc3, Git1, Git2, Gja4, Gjb2, Gjb3, Gjb5, Gjc1, Gk, Gk5, Gkap1, Gla, Glb1, Glb1l, Glb1l2,
Glcci1, Glce, Gle1, Glg1, Gli1, Gli2, Gli3, Glipr2, Glis1, Glis2, Glis3, Glmn, Glmp, Glod4, Glp1r, Glra1, Glra2, Glra3, Glrb, Glrx, Glrx2, Glrx3, Glrx5, Gls, Gls2,
Glt1d1, Glt28d2, Glt6d2, Glt8d1, Glt8d2, Gltp, Glud1, Glul, Glyr1, Gm10190, Gm10295, Gm10300, Gm10306, Gm10382, Gm10406, Gm10447, Gm10549, Gm10643, Gm10644, Gm10645, Gm10699, Gm10715, Gm10717, Gm10718, Gm10719,
Gm10720, Gm10722, Gm10762, Gm10775, Gm10778, Gm10801, Gm10840, Gm10941, Gm10964, Gm11042, Gm11116, Gm11168, Gm11175, Gm11444, Gm11733, Gm11992, Gm12258, Gm13889, Gm14322, Gm14325, Gm14326, Gm14393, Gm14399, Gm14401, Gm14410,
Gm14418, Gm14443, Gm15217, Gm16253, Gm16503, Gm17349, Gm19426, Gm20390, Gm20422, Gm20431, Gm20441, Gm20449, Gm20458, Gm20503, Gm20517, Gm20518, Gm20521, Gm20604, Gm20695, Gm20708, Gm20715, Gm21411, Gm21738, Gm21863, Gm21969,
Gm21974, Gm21981, Gm21985, Gm21992, Gm2381, Gm26620, Gm26920, Gm26938, Gm26965, Gm27021, Gm27029, Gm28036, Gm28041, Gm28042, Gm28043, Gm28047, Gm28051, Gm28539, Gm28557, Gm28778, Gm29394, Gm29427, Gm29609, Gm2a, Gm3086,
Gm3336, Gm3526, Gm3604, Gm3625, Gm37240, Gm37988, Gm42688, Gm42791, Gm42878, Gm42957, Gm43552, Gm43720, Gm43738, Gm44503, Gm49342, Gm49486, Gm5089, Gm5113, Gm5134, Gm5141, Gm5148, Gm527, Gm5444, Gm5447, Gm5464,
Gm5475, Gm5617, Gm5784, Gm6658, Gm6871, Gm7008, Gm8113, Gm973, Gm9776, Gm9903, Gm9922, Gm9925, Gm9936, Gm9945, Gm9949, Gm9955, Gm9958, Gm9978, Gmcl1, Gmds, Gmeb1, Gmeb2, Gmfb, Gmfg, Gmip,
Gmnn, Gmppa, Gmppb, Gmpr, Gmpr2, Gna11, Gna12, Gna13, Gna15, Gnai1, Gnai2, Gnai3, Gnal, Gnao1, Gnaq, Gnas, Gnat1, Gnaz, Gnb1, Gnb1l, Gnb2, Gnb4, Gne, Gng10, Gng12,
Gng13, Gng2, Gng3, Gng4, Gng5, Gng7, Gngt2, Gnl1, Gnl2, Gnl3, Gnmt, Gnpat, Gnpda1, Gnpda2, Gnpnat1, Gnptab, Gnptg, Gns, Golga1, Golga2, Golga3, Golga4, Golga5, Golga7, Golgb1,
Golim4, Golm1, Golm2, Golph3, Golph3l, Golt1b, Gon4l, Gon7, Gopc, Gorab, Gorasp1, Gorasp2, Gosr1, Gosr2, Got1, Gpaa1, Gpalpp1, Gpam, Gpank1, Gpat2, Gpat3, Gpat4, Gpatch1, Gpatch11, Gpatch2,
Gpatch2l, Gpatch3, Gpatch4, Gpatch8, Gpbp1, Gpbp1l1, Gpc1, Gpc2, Gpc3, Gpc4, Gpc6, Gpcpd1, Gpd1l, Gpd2, Gpha2, Gphn, Gphr, Gpi1, Gpkow, Gpn1, Gpn2, Gpn3, Gpr107, Gpr108, Gpr137,
Gpr137b, Gpr137c, Gpr143, Gpr146, Gpr151, Gpr153, Gpr155, Gpr156, Gpr157, Gpr158, Gpr160, Gpr162, Gpr173, Gpr176, Gpr180, Gpr19, Gpr20, Gpr27, Gpr3, Gpr37l1, Gpr4, Gpr45, Gpr63, Gpr83, Gpr85,
Gprasp1, Gprasp2, Gprasp3, Gprc5b, Gprc5c, Gprin1, Gprin3, Gps1, Gps2, Gpsm1, Gpsm2, Gpt2, Gpx1, Gpx3, Gpx4, Gpx6, Gpx8, Gramd1a, Gramd1b, Gramd1c, Gramd2a, Gramd4, Grb10, Grb14, Grb2,
Grcc10, Greb1, Grep1, Grhl1, Grhl2, Grhl3, Grhpr, Gria2, Grid1, Grid2ip, Grik2, Grik3, Grik4, Grik5, Grin1, Grin2b, Grin2c, Grina, Grip1, Grip2, Gripap1, Grk2, Grk3, Grk4, Grk5,
Grk6, Grm2, Grm8, Grn, Grpel1, Grpel2, Grpr, Grsf1, Grtp1, Grwd1, Gsc2, Gsdmd, Gsdme, Gse1, Gsg1l, Gsk3a, Gsk3b, Gskip, Gsn, Gspt1, Gspt2, Gsr, Gss, Gsta4, Gstcd,
Gstk1, Gstm1, Gstm2, Gstm4, Gstm5, Gstm6, Gstm7, Gsto1, Gsto2, Gstp1, Gstp2, Gstp3, Gstt1, Gstt2, Gstt3, Gstz1, Gsx1, Gtf2a1, Gtf2a1l, Gtf2a2, Gtf2b, Gtf2e1, Gtf2e2, Gtf2f1, Gtf2f2,
Gtf2h1, Gtf2h2, Gtf2h3, Gtf2h4, Gtf2h5, Gtf2i, Gtf2ird1, Gtf3a, Gtf3c1, Gtf3c2, Gtf3c3, Gtf3c4, Gtf3c5, Gtf3c6, Gtpbp1, Gtpbp10, Gtpbp2, Gtpbp3, Gtpbp4, Gtpbp6, Gtpbp8, Gtse1, Gtsf1, Gucd1, Gucy1a2,
Guf1, Guk1, Gulo, Gulp1, Gusb, Gxylt1, Gxylt2, Gypa, Gys1, Gzf1, H13, H1f10, H1f3, H1f4, H1f5, H1f7, H2-K1, H2-M3, H2-Q6, H2-Q7, H2-T13, H2ac11, H2ac12, H2ac13, H2ac18,
H2ac20, H2ac21, H2ac22, H2ac23, H2ac4, H2ac6, H2ac7, H2ac8, H2aj, H2ax, H2az1, H2az2, H2bc12, H2bc14, H2bc18, H2bc21, H2bc22, H2bc27, H2bc4, H2bc7, H3-3a, H3c1, H3c2, H4c1, H60b,
H6pd, Habp4, Hacd1, Hacd2, Hacd3, Hacd4, Hace1, Hacl1, Hacl2, Hadh, Hadha, Hadhb, Hagh, Haghl, Hap1, Hapln2, Hapln4, Harbi1, Hars1, Hars2, Has3, Haspin, Hat1, Haus1, Haus2,
Haus3, Haus4, Haus5, Haus6, Haus7, Haus8, Hax1, Hbegf, Hbp1, Hbq1a, Hbq1b, Hbs1l, Hccs, Hcfc1, Hcfc1r1, Hcfc2, Hck, Hcn1, Hcn2, Hcn3, Hcn4, Hcrtr1, Hdac1, Hdac10, Hdac11,
Hdac4, Hdac5, Hdac6, Hdac7, Hdac8, Hdc, Hddc2, Hddc3, Hdgf, Hdgfl2, Hdgfl3, Hdhd2, Hdhd3, Hdhd5, Hdlbp, Hdx, Heatr1, Heatr3, Heatr5a, Heatr5b, Heatr6, Hebp1, Heca, Hectd1, Hectd2,
Hectd3, Hectd4, Heg1, Helb, Hells, Helq, Helz, Hemk1, Hemk2, Henmt1, Hepacam2, Herc1, Herc2, Herc3, Herc4, Herpud1, Herpud2, Hes1, Hes2, Hes5, Hes6, Hexa, Hexb, Hexd, Hexim1,
Hexim2, Hey2, Heyl, Hfm1, Hgfac, Hgh1, Hgs, Hgsnat, Hhat, Hhex, Hhip, Hibadh, Hibch, Hic2, Hid1, Hif1an, Hif3a, Higd2a, Hikeshi, Hilpda, Hinfp, Hint1, Hint2, Hint3, Hip1,
Hip1r, Hipk1, Hipk2, Hipk3, Hipk4, Hira, Hirip3, Hist1h2ap, Hivep1, Hivep2, Hivep3, Hjurp, Hk1, Hk2, Hlcs, Hlf, Hltf, Hlx, Hmbox1, Hmces, Hmcn1, Hmcn2, Hmg20a, Hmg20b, Hmga1,
Hmgb1, Hmgb2, Hmgb3, Hmgcl, Hmgcll1, Hmgcr, Hmgcs1, Hmgn1, Hmgn2, Hmgxb3, Hmgxb4, Hmmr, Hmox1, Hmox2, Hmx1, Hmx3, Hnrnpa0, Hnrnpa1, Hnrnpa2b1, Hnrnpa3, Hnrnpab, Hnrnpc, Hnrnpd, Hnrnpdl, Hnrnpf,
Hnrnph1, Hnrnph2, Hnrnph3, Hnrnpk, Hnrnpl, Hnrnpll, Hnrnpm, Hnrnpr, Hnrnpu, Hnrnpul1, Hnrnpul2, Hoga1, Homer1, Homer2, Homer3, Homez, Hook1, Hook2, Hook3, Hormad1, Hormad2, Hoxa1, Hoxa4, Hoxa5, Hoxa6,
Hoxa7, Hoxb13, Hoxb5, Hoxc10, Hoxc13, Hoxc4, Hoxc5, Hoxc8, Hoxd1, Hoxd10, Hoxd13, Hoxd3, Hoxd8, Hoxd9, Hp1bp3, Hpca, Hpcal1, Hpcal4, Hpf1, Hpgd, Hpn, Hprt1, Hps1, Hps3, Hps4,
Hps5, Hps6, Hpse, Hras, Hrh3, Hrk, Hrob, Hs1bp3, Hs2st1, Hs3st1, Hs3st3b1, Hs3st4, Hs3st6, Hs6st1, Hs6st3, Hsbp1, Hscb, Hsd17b10, Hsd17b11, Hsd17b12, Hsd17b14, Hsd17b4, Hsd17b7, Hsd17b8, Hsd3b7,
Hsdl1, Hsdl2, Hsf1, Hsf2, Hsf2bp, Hsf4, Hsf5, Hsp90aa1, Hsp90ab1, Hsp90b1, Hspa12a, Hspa12b, Hspa13, Hspa14, Hspa1a, Hspa1b, Hspa1l, Hspa4, Hspa4l, Hspa5, Hspa8, Hspa9, Hspb1, Hspb6, Hspb8,
Hspbap1, Hspbp1, Hspd1, Hspe1, Hspg2, Hsph1, Htatip2, Htatsf1, Htr1a, Htr1d, Htr5a, Htr6, Htra1, Htra2, Htra4, Hunk, Hus1, Hus1b, Huwe1, Hvcn1, Hyal1, Hyal2, Hyal3, Hycc1, Hycc2,
Hydin, Hyi, Hykk, Hyls1, Hyou1, Hypk, Iah1, Iars1, Iars2, Iba57, Ibtk, Ica1, Ica1l, Icam5, Ice1, Ice2, Icmt, Icosl, Id1, Id2, Id3, Id4, Idh1, Idh2, Idh3a,
Idh3b, Idh3g, Idi1, Idnk, Ido1, Ido2, Ids, Idua, Ier2, Ier3, Ier3ip1, Ier5, Ier5l, Iffo1, Iffo2, Ifi30, Ifi35, Ifih1, Ifit2, Ifitm1, Ifitm2, Ifitm3, Ifnar1, Ifnar2, Ifngr1,
Ifngr2, Ifnlr1, Ifrd1, Ifrd2, Ift122, Ift140, Ift172, Ift20, Ift22, Ift25, Ift27, Ift38, Ift46, Ift52, Ift54, Ift56, Ift57, Ift70a1, Ift70b, Ift74, Ift80, Ift81, Ift88, Iftap, Igbp1,
Igdcc4, Igf1r, Igf2, Igf2bp1, Igf2bp2, Igf2bp3, Igf2r, Igfals, Igfbp2, Igfbp3, Igfbp4, Igfbpl1, Ighmbp2, Ighv1-67, Igkv8-19, Iglon5, Igsf1, Igsf11, Igsf3, Igsf8, Igsf9, Igsf9b, Igtp, Ihh, Ik,
Ikbip, Ikbkb, Ikbke, Ikbkg, Ikzf2, Ikzf3, Ikzf5, Il10ra, Il10rb, Il11ra1, Il12b, Il13ra1, Il17ra, Il17rc, Il17rd, Il1r1, Il1r2, Il20ra, Il22ra1, Il34, Il3ra, Il4i1, Il4ra, Il6st, Il7,
Ildr1, Ildr2, Ilf2, Ilf3, Ilk, Ilkap, Ilrun, Immp1l, Immp2l, Immt, Imp3, Imp4, Impa1, Impa2, Impact, Impdh1, Impdh2, Ina, Inafm1, Inafm2, Inava, Inca1, Incenp, Inf2, Ing1,
Ing2, Ing3, Ing4, Ing5, Inha, Inhbb, Inhbe, Inhca, Inip, Inka1, Inka2, Ino80, Ino80b, Ino80c, Ino80d, Ino80e, Inpp1, Inpp4a, Inpp4b, Inpp5a, Inpp5b, Inpp5d, Inpp5e, Inpp5f, Inpp5k,
Inppl1, Insig1, Insig2, Insl6, Insr, Insyn1, Insyn2a, Ints1, Ints10, Ints11, Ints12, Ints13, Ints14, Ints2, Ints3, Ints4, Ints5, Ints6, Ints6l, Ints7, Ints8, Ints9, Invs, Ip6k1, Ip6k2,
Ipmk, Ipo11, Ipo13, Ipo4, Ipo5, Ipo7, Ipo8, Ipo9, Ipp, Ippk, Iqank1, Iqcb1, Iqcc, Iqce, Iqcg, Iqch, Iqck, Iqgap1, Iqgap2, Iqgap3, Iqsec1, Irag1, Irag2, Irak1, Irak2,
Irak3, Irak4, Ireb2, Irf1, Irf2, Irf2bp1, Irf2bp2, Irf2bpl, Irf3, Irf6, Irf7, Irf8, Irf9, Irgm1, Irgm2, Irgq, Irs1, Irs2, Irs3, Irx1, Irx2, Irx3, Irx4, Irx6, Isca1,
Isca2, Iscu, Isg20l2, Isl1, Isl2, Islr2, Ism2, Isoc1, Isoc2a, Isoc2b, Ist1, Isy1, Isyna1, Itch, Itfg1, Itga10, Itga2b, Itga3, Itga4, Itga5, Itga6, Itga8, Itga9, Itgal, Itgav,
Itgb1, Itgb1bp1, Itgb1bp2, Itgb3, Itgb3bp, Itgb4, Itgb5, Itgbl1, Itih1, Itih5, Itm2b, Itm2c, Itpa, Itpk1, Itpka, Itpkc, Itpr1, Itpr2, Itpr3, Itprid2, Itprip, Itpripl1, Itpripl2, Itsn1, Itsn2,
Ivd, Ivns1abp, Iws1, Izumo1, Izumo2, Izumo4, Jade1, Jade2, Jade3, Jag1, Jag2, Jagn1, Jak1, Jak2, Jak3, Jakmip1, Jakmip3, Jam2, Jam3, Jarid2, Jcad, Jmjd1c, Jmjd4, Jmjd6, Jmjd7,
Jmjd8, Josd1, Josd2, Jph1, Jph3, Jpt1, Jpt2, Jrkl, Jtb, Jun, Junb, Jup, Kalrn, Kank1, Kank2, Kank3, Kank4, Kansl1, Kansl1l, Kansl2, Kansl3, Kantr, Kars1, Kat14, Kat2a,
Kat2b, Kat5, Kat6a, Kat6b, Kat7, Kat8, Katna1, Katnal1, Katnal2, Katnb1, Katnbl1, Katnip, Kazald1, Kbtbd11, Kbtbd12, Kbtbd2, Kbtbd3, Kbtbd4, Kbtbd6, Kbtbd7, Kbtbd8, Kcmf1, Kcna3, Kcna4, Kcnab2,
Kcnab3, Kcnb1, Kcnb2, Kcnc1, Kcnc3, Kcnc4, Kcnd1, Kcne1, Kcne3, Kcng1, Kcng2, Kcng3, Kcnh1, Kcnh2, Kcnh3, Kcnh4, Kcnh6, Kcnip2, Kcnip3, Kcnip4, Kcnj10, Kcnj11, Kcnj12, Kcnj2, Kcnj4,
Kcnj6, Kcnj8, Kcnk13, Kcnk15, Kcnk3, Kcnk5, Kcnma1, Kcnmb4, Kcnn1, Kcnn2, Kcnn3, Kcnn4, Kcnq1, Kcnq2, Kcnq3, Kcnq4, Kcns2, Kcnt1, Kcp, Kctd1, Kctd10, Kctd11, Kctd12, Kctd13, Kctd15,
Kctd17, Kctd18, Kctd19, Kctd2, Kctd20, Kctd21, Kctd3, Kctd4, Kctd5, Kctd6, Kctd7, Kctd8, Kctd9, Kdelr1, Kdelr2, Kdelr3, Kdf1, Kdg4, Kdm1a, Kdm1b, Kdm2b, Kdm3a, Kdm3b, Kdm4a, Kdm4c,
Kdm4d, Kdm5a, Kdm5b, Kdm5c, Kdm6a, Kdm7a, Kdm8, Kdr, Kdsr, Keap1, Khdc4, Khdrbs1, Khdrbs3, Khk, Khnyn, Khsrp, Kiaa0100, Kiaa0895, Kiaa1522, Kidins220, Kif11, Kif13a, Kif13b, Kif14, Kif15,
Kif16b, Kif17, Kif18a, Kif18b, Kif19a, Kif1b, Kif1c, Kif20a, Kif20b, Kif21a, Kif21b, Kif22, Kif23, Kif24, Kif26a, Kif26b, Kif2a, Kif2c, Kif3a, Kif3b, Kif3c, Kif5b, Kif5c, Kif6, Kif7,
Kif9, Kifap3, Kifbp, Kifc1, Kifc2, Kifc3, Kifc5b, Kin, Kirrel1, Kirrel2, Kiss1r, Kit, Kitl, Kiz, Klc1, Klc2, Klc3, Klc4, Klf10, Klf11, Klf13, Klf15, Klf16, Klf17, Klf2,
Klf3, Klf4, Klf5, Klf7, Klf8, Klf9, Klhdc1, Klhdc10, Klhdc2, Klhdc3, Klhdc4, Klhdc8b, Klhdc9, Klhl10, Klhl11, Klhl12, Klhl13, Klhl15, Klhl17, Klhl18, Klhl2, Klhl20, Klhl22, Klhl23, Klhl25,
Klhl26, Klhl28, Klhl3, Klhl32, Klhl34, Klhl35, Klhl36, Klhl42, Klhl5, Klhl7, Klhl9, Klk1, Klk11, Klk8, Klrb1c, Klrg2, Kmt2a, Kmt2b, Kmt2d, Kmt2e, Kmt5a, Kmt5b, Kmt5c, Knl1, Knop1,
Knstrn, Kntc1, Kpna1, Kpna2, Kpna3, Kpna4, Kpna6, Kpnb1, Kptn, Krabd3, Krabd5, Kras, Krcc1, Kremen1, Kremen2, Kri1, Krit1, Krr1, Krt18, Krt19, Krt222, Krt8, Krt80, Krt86, Krt87,
Krtcap2, Krtcap3, Ksr1, Ksr2, Ktn1, Kxd1, Kyat1, Kyat3, L1td1, L2hgdh, L3hypdh, L3mbtl1, L3mbtl2, L3mbtl3, Lacc1, Lactb, Lactb2, Lag3, Lage3, Lama1, Lama3, Lama5, Lamb1, Lamb2, Lamc1,
Lamc2, Lamc3, Lamp1, Lamp2, Lamtor1, Lamtor2, Lamtor3, Lamtor4, Lamtor5, Lancl1, Lancl2, Lap3, Laptm4a, Laptm4b, Laptm5, Large1, Large2, Larp1b, Larp4, Larp4b, Larp6, Larp7, Lars1, Lars2, Las1l,
Lasp1, Lat2, Lats1, Lats2, Layn, Lbh, Lbhd1, Lbr, Lbx1, Lca5, Lca5l, Lck, Lclat1, Lcmt1, Lcmt2, Lcor, Lcorl, Lcp1, Lctl, Ldaf1, Ldah, Ldb1, Ldha, Ldhal6b, Ldhb,
Ldhd, Ldlrad3, Ldlrad4, Ldlrap1, Lef1, Lefty1, Lekr1, Lemd1, Lemd2, Lemd3, Lenep, Leng8, Leo1, Lepr, Leprot, Letm1, Letm2, Letmd1, Lfng, Lgals1, Lgals12, Lgals3, Lgals8, Lgals9, Lgalsl,
Lgi1, Lgi2, Lgi3, Lgi4, Lgmn, Lgr4, Lgr5, Lgr6, Lhb, Lhfpl2, Lhfpl3, Lhfpl4, Lhfpl5, Lhfpl6, Lhfpl7, Lhpp, Lhx1, Lhx2, Lhx3, Lias, Liat1, Lif, Lifr, Lig1, Lig3,
Lig4, Lim2, Lima1, Limch1, Limd1, Limd2, Limk1, Limk2, Lims1, Lin28a, Lin37, Lin52, Lin54, Lin7b, Lin7c, Lin9, Lingo1, Lingo3, Lins1, Lipe, Liph, Lipt1, Lipt2, Litaf, Litafd,
Lix1, Lix1l, Llgl1, Llgl2, Llph, Lman1, Lman2l, Lmbr1, Lmbr1l, Lmbrd1, Lmbrd2, Lmcd1, Lmf1, Lmf2, Lmln, Lmna, Lmnb1, Lmnb2, Lmo1, Lmo2, Lmo4, Lmo7, Lmod1, Lmtk2, Lmtk3,
Lmx1a, Lnpep, Lnpk, Lnx1, Lnx2, Lonp1, Lonp2, Lonrf2, Loxl1, Loxl3, Lpar1, Lpar2, Lpar3, Lpar6, Lpcat1, Lpcat2, Lpcat3, Lpcat4, Lpgat1, Lpin1, Lpin2, Lpin3, Lpl, Lratd1, Lratd2,
Lrba, Lrch1, Lrch3, Lrch4, Lrfn1, Lrfn2, Lrfn3, Lrfn4, Lrfn5, Lrguk, Lrif1, Lrig1, Lrig2, Lrig3, Lrmda, Lrp1, Lrp10, Lrp11, Lrp12, Lrp2, Lrp2bp, Lrp3, Lrp4, Lrp6, Lrp8,
Lrpap1, Lrpprc, Lrr1, Lrrc1, Lrrc14, Lrrc15, Lrrc2, Lrrc20, Lrrc24, Lrrc27, Lrrc28, Lrrc3, Lrrc31, Lrrc34, Lrrc36, Lrrc38, Lrrc3c, Lrrc40, Lrrc41, Lrrc42, Lrrc45, Lrrc46, Lrrc47, Lrrc49, Lrrc51,
Lrrc56, Lrrc57, Lrrc58, Lrrc59, Lrrc61, Lrrc63, Lrrc66, Lrrc7, Lrrc71, Lrrc73, Lrrc74b, Lrrc75a, Lrrc78, Lrrc8a, Lrrc8b, Lrrc8c, Lrrc8d, Lrrc9, Lrrcc1, Lrrd1, Lrrfip1, Lrrfip2, Lrriq1, Lrriq3, Lrriq4,
Lrrk1, Lrrn1, Lrrn4cl, Lrrtm3, Lrsam1, Lrtm2, Lrwd1, Lsg1, Lsm1, Lsm10, Lsm11, Lsm12, Lsm14a, Lsm14b, Lsm2, Lsm3, Lsm4, Lsm5, Lsm6, Lsm7, Lsm8, Lsmem1, Lsr, Lss, Lta4h,
Ltbp1, Ltbp2, Ltbp4, Ltbr, Ltk, Ltn1, LTO1, Ltv1, Luc7l, Luc7l2, Luc7l3, Lurap1, Lurap1l, Luzp1, Ly6e, Ly6g6c, Ly6g6d, Ly6k, Ly75, Ly96, Lyar, Lyn, Lypd3, Lypd4, Lypd6,
Lypla1, Lypla2, Lyplal1, Lyrm1, Lyrm2, Lyrm4, Lyrm7, Lyrm9, Lyset, Lysmd1, Lysmd2, Lysmd3, Lysmd4, Lyst, Lyzl4, Lzic, Lztfl1, Lztr1, Lzts1, Lzts2, Lzts3, M1ap, M6pr, Mab21l2, Mab21l3,
Macf1, Macir, Maco1, Macrod1, Macrod2, Macroh2a1, Mad1l1, Mad2l1, Mad2l1bp, Mad2l2, Madcam1, Madd, Maea, Mael, Maf, Maf1, Mafa, Mafb, Maff, Mafg, Mafk, Mageb16, Mageb3, Maged1, Maged2,
Magee1, Magee2, Mageh1, Magel2, Magi1, Magi2, Magi3, Magoh, Magohb, Magt1, Maip1, Majin, Mak, Mak16, Mal, Mall, Malsu1, Malt1, Mamdc4, Maml1, Maml2, Maml3, Mamstr, Man1a, Man1a2,
Man1b1, Man1c1, Man2a1, Man2a2, Man2b2, Man2c1, Manba, Manbal, Manea, Maneal, Manf, Mansc1, Maoa, Map10, Map1a, Map1b, Map1lc3a, Map1lc3b, Map1s, Map2, Map2k1, Map2k2, Map2k3, Map2k4, Map2k5,
Map2k6, Map2k7, Map3k1, Map3k10, Map3k11, Map3k12, Map3k14, Map3k15, Map3k2, Map3k21, Map3k3, Map3k4, Map3k5, Map3k6, Map3k7, Map3k8, Map3k9, Map4, Map4k1, Map4k2, Map4k3, Map4k4, Map4k5, Map6, Map7,
Map7d1, Map7d2, Mapda, Mapk1, Mapk10, Mapk11, Mapk12, Mapk13, Mapk14, Mapk15, Mapk1ip1, Mapk1ip1l, Mapk3, Mapk6, Mapk7, Mapk8, Mapk8ip1, Mapk8ip2, Mapk8ip3, Mapk9, Mapkap1, Mapkapk2, Mapkapk5, Mapkbp1, Mapre1,
Mapre2, Mapre3, Mapt, Marchf11, Marchf2, Marchf3, Marchf4, Marchf5, Marchf6, Marchf7, Marchf8, Marchf9, Marcks, Marf1, Mark1, Mark2, Mark3, Mark4, Mars1, Mars2, Marveld1, Marveld2, Marveld3, Mas1, Maskbp3,
Mast1, Mast2, Mast3, Mast4, Mastl, Mat2a, Mat2b, Matcap1, Matk, Matn3, Matn4, Matr3, Mau2, Mavs, Max, Mb21d2, Mbd2, Mbd3, Mbd4, Mbd5, Mbd6, Mbip, Mblac1, Mblac2, Mbnl1,
Mbnl2, Mbnl3, Mboat1, Mboat2, Mboat7, Mbp, Mbtd1, Mbtps1, Mbtps2, Mc1r, Mc3r, Mc5r, Mcam, Mcat, Mcc, Mccc1, Mccc2, Mcee, Mcf2l, Mcfd2, Mcidas, Mcl1, Mcm10, Mcm2, Mcm3,
Mcm3ap, Mcm4, Mcm6, Mcm7, Mcm8, Mcmbp, Mcmdc2, Mcoln1, Mcoln3, Mcph1, Mcrip1, Mcrip2, Mcrs1, Mctp2, Mcts1, Mcts2, Mcu, Mcur1, Mdc1, Mdfi, Mdfic, Mdga1, Mdh1b, Mdh2, Mdk,
Mdm2, Mdm4, Mdn1, Mdp1, Me1, Me2, Mea1, Meaf6, Meak7, Mecp2, Mecr, Med1, Med10, Med11, Med12, Med12l, Med13, Med13l, Med14, Med15, Med16, Med17, Med18, Med19, Med20,
Med21, Med22, Med24, Med25, Med26, Med27, Med28, Med29, Med30, Med31, Med4, Med6, Med7, Med8, Med9, Mef2a, Mef2b, Mef2d, Megf10, Megf11, Megf6, Megf8, Megf9, Mei1, Mei4,
Meig1, Meiob, Meiosin, Meis1, Meis2, Meis3, Meltf, Memo1, Men1, Mep1b, Mepce, Mertk, Mesd, Mest, Metap1, Metap1d, Metap2, Metrn, Metrnl, Mettl1, Mettl13, Mettl14, Mettl15, Mettl16, Mettl17,
Mettl18, Mettl2, Mettl21a, Mettl22, Mettl23, Mettl25, Mettl25b, Mettl26, Mettl27, Mettl28, Mettl3, Mettl4, Mettl5, Mettl6, Mettl8, Mettl9, Mex3a, Mex3b, Mex3c, Mex3d, Mfap1a, Mfap1b, Mfap3, Mfap3l, Mff,
Mfge8, Mfhas1, Mfn1, Mfn2, Mfng, Mfsd1, Mfsd11, Mfsd12, Mfsd2b, Mfsd6l, Mfsd8, Mga, Mgarp, Mgat1, Mgat2, Mgat3, Mgat4a, Mgat4b, Mgat4e, Mgat5, Mgat5b, Mgll, Mgme1, Mgmt, Mgrn1,
Mgst3, Mia2, Mia3, Mib1, Mib2, Mical1, Mical2, Mical3, Micall1, Micall2, Micos10, Micos13, Micu1, Micu2, Mid1, Mid1ip1, Mideas, Midn, Mief1, Mief2, Mien1, Mier1, Mier2, Mier3, Mif,
Mif4gd, Miga1, Miga2, Miip, Mims1, Mims2, Minar1, Mindy1, Mindy2, Mindy3, Mink1, Minpp1, Mios, Mipep, Mipol1, Mis12, Mis18a, Mis18bp1, Misfa, Misp, Misp3, Mitd1, Mitf, Mix23, Mki67,
Mkks, Mkln1, Mknk1, Mknk2, Mkrn1, Mkrn2, Mkrn3, Mks1, Mkx, Mlec, Mlf1, Mlf2, Mlh1, Mlh3, Mlkl, Mllt1, Mllt10, Mllt11, Mllt3, Mllt6, Mlph, Mlst8, Mlx, Mlxip, Mlxipl,
Mlycd, Mmaa, Mmab, Mmachc, Mmadhc, Mmd, Mmd2, Mme, Mmgt1, Mmgt2, Mmp11, Mmp14, Mmp15, Mmp17, Mmp2, Mmp23, Mmp9, Mms19, Mms22l, Mmut, Mn1, Mnat1, Mnd1, Mnmip1, Mns1,
Mnt, Mnx1, Moap1, Mob1a, Mob1b, Mob2, Mob3a, Mob3b, Mob3c, Mob4, Mocos, Mocs1, Mocs2, Mocs3, Mogs, Mok, Mon1a, Mon1b, Mon2, Morc1, Morc2a, Morc2b, Morc3, Morc4, Morf4l1
